# lipid translocation (GO:0034204)

Organism: Caenorhabditis elegans
Source: WormEnrichr library GO Biological Process GeneRIF Predicted zscore
Set type: genes predicted for the term from their co-expression with genes already linked to it

Genes (200):
abts-3, ace-2, acy-3, adah-1, aex-3, alp-1, ampd-1, atgp-1, azin-1, B0198.3, bam-2, bar-1, blmp-1, C01B10.11, C05C8.7, C14A4.12, C14H10.3, C18B2.5, C26D10.6, C34F6.10, C35C5.10, cah-3, camt-1, catp-7, ceh-18,
cest-26, clc-8, cor-1, cpna-1, cpna-5, cpz-2, crim-1, dct-6, deb-1, dec-7, dep-1, dlk-1, dnbp-1, dre-1, drh-2, eef-1A.2, eff-1, egl-10, egl-15, egl-19, egl-44, egl-8, eps-8, exc-5, exc-7,
F07A11.4, F07H5.5, F09B12.3, F13D11.4, F13D2.1, F14B8.5, F21D12.3, F28C1.3, F32B5.7, F35B12.10, F46G10.2, F54D1.6, F55H12.3, fbxl-1, fdgt-1, fig-1, frm-3, fut-8, gas-1, gbb-1, gei-1, gfrl-1, gly-6, gon-1, got-1.2,
gpcp-1, H10E21.5, H11E01.3, haly-1, hda-4, hif-1, hir-1, hum-6, ifb-1, ifb-2, ifd-1, ifo-1, ifp-1, inx-12, inx-13, inx-15, inx-16, ipla-7, itx-1, jph-1, jun-1, K02A6.3, K02G10.5, K03A11.5, K05F1.6,
kcc-2, kin-1, kin-2, kin-29, klf-1, klp-4, lev-10, lfe-2, lgc-39, lim-9, lin-14, lin-18, lin-2, maph-1.1, math-26, mgl-2, mig-39, mlk-1, mpz-1, mrp-1, ncr-1, ncs-2, ncx-2, nep-11, nep-2,
nep-21, nhl-1, nhr-126, nhr-45, nhx-8, nhx-9, nkb-1, nrfl-1, nrx-1, oac-46, pan-1, pcp-1, pde-4, pde-6, pes-7, pitp-1, plc-1, plc-2, pmp-2, prmn-1, ptp-1, R07E3.1, rhgf-1, rig-6, rpy-1,
rskn-2, saeg-1, scav-1, slo-1, slo-2, sma-10, smp-2, soc-2, spig-11, srlf-32, srr-4, syg-1, T01E8.1, T04B8.5, T13H5.1, T19D12.6, T23F2.2, T28D6.4, tax-6, tbc-7, tmem-24, tom-1, tpa-1, trak-1, tub-2,
ucr-2.1, unc-14, unc-18, unc-2, unc-36, unc-43, unc-53, unc-64, unc-82, unc-83, unc-9, unk-1, vab-19, vha-16, vha-20, vhp-1, wdr-62, xbx-5, Y47G6A.5, Y54F10AM.8, Y9C2UA.1, ZC190.4, ZC247.2, zfh-2, ZK121.2
